Organism: Homo sapiens
Source: Enrichr library Rummagene signatures
Set type: gene sets mined from supplementary tables of open-access papers
Resource: https://rummagene.com/

Labelled up (221):
DHRS9, TMC7, FUOM, CSF3, PLAC9, PORCN, H2BC5, DRAXIN, MEIS3P1, GRIP1, EGR3, CDH10, CDH15, OASL, CRYBG1, DHRS2, CCL20, PHLDB3, IRF5, PMEPA1, PLCL2, CHAC1, GPAT3, ADAMTS1, CDCP1,
IL33, APOBEC3F, SPP1, HES2, DISP2, FAM25A, GRB14, G0S2, ODAPH, KLHL29, TNFRSF10A, TG, AKR1B10, HSPA4L, NOG, ESM1, C3AR1, RGS17, S100A7P3, AKR1B15, FCRLA, PCSK1, BHLHE40, MMP3, OAS1,
CDKN1A, SCN2A, LRATD1, S100A7, ATF3, ARPP21, HMOX1, TPRN, ZPLD1, PDE3A, ANK1, MEIS3, H1-0, KRTAP1-3, CES2, SESN2, NR4A3, APOBEC3D, S100A7A, IL2RG, OSBP2, PLAT, ANGPTL4, JAG1, CATSPERG,
ULBP1, DCLK1, TGFA, NDRG1, MEIS3P2, GAL3ST4, KLF4, ISLR2, BMP2, PRKCD, SPATA24, DMKN, SACK1H, PDGFA, ACER2, NUPR1, GFPT2, CRACDL, SAT1, KRT33A, SEL1L3, BEX2, NECTIN4, EDA2R, OSCAR,
SDSL, FAM131C, KCNK3, PTPN6, PDE2A, SLC6A13, SPX, STMN3, FAS, SERPINA1, SPATA18, GPR3, CDK17, APOBEC3B, OSGIN1, IL1A, PTPRR, SLC9A1, RAB39B, FAM25C, FDXR, H1-2, PTGS2, NAV3, CRYM,
TUBB4A, GALNT12, CYSRT1, ABCC9, PLK3, ULBP2, PGF, SERPINB7, SNAI2, BTG2, GADD45A, CALB2, RRAD, THSD1, PNCK, KLF5, ROBO3, SERPINI1, TNFRSF10B, BATF2, MDM2, FAM25G, SLC20A1, CCND1, HBEGF,
TCEA3, GREB1, SUGCT, POPDC3, PMAIP1, TIGAR, EPHB6, TNFSF15, RTL5, KRTAP1-4, NGFR, IL1B, DPYSL4, SBSN, UNC13A, TNNT1, GDAP1, BEX1, BEST3, DUSP5, THBD, IGFBP3, IGFBP1, HDAC9, ASNS,
TIPE3, ATP6V0D2, TNFRSF10C, AHNAK2, DNAI3, AREG, VGF, ACOX2, TIMP4, TNFRSF10D, ICA1, KCTD12, KRTAP1-5, REP15, PTHLH, ULBP3, SOCS2, KRTAP1-1, SERPINB2, CLCA2, ARHGAP22, DUSP6, SYP, ITGA2, APOBEC3H,
INHBA, KCNG1, CMBL, ZBBX, H2BC11, TMEM158, IFNE, SLC6A15, VEGFA, SULF2, SLC37A2, EGR2, APOBEC3G, IL1RAPL1, L1CAM, KCNC4, ACTBL2, INPP5D, FZD8, HPX, PCDH1

Gene list: PMC6092349-41389 2018 72 MOESM13 ESM.xlsx-Sheet1-Supplementary Table S3 List Of Up-Regulated Genes In Noc 16H Vs Ctrl
Study: PMC6092349
